# Glycosaminoglycan biosynthesis

Organism: Homo sapiens
Source: Enrichr library KEGG 2021 Human
Set type: genes taking part in a curated pathway
Resource: https://www.kegg.jp/

Genes (53):
- B3GALT6 (beta-1,3-galactosyltransferase 6)
- B3GAT3 (beta-1,3-glucuronyltransferase 3)
- B3GNT2 (UDP-GlcNAc:betaGal beta-1,3-N-acetylglucosaminyltransferase 2)
- B3GNT7 (UDP-GlcNAc:betaGal beta-1,3-N-acetylglucosaminyltransferase 7)
- B4GALT1 (beta-1,4-galactosyltransferase 1)
- B4GALT2 (beta-1,4-galactosyltransferase 2)
- B4GALT3 (beta-1,4-galactosyltransferase 3)
- B4GALT4 (beta-1,4-galactosyltransferase 4)
- B4GALT7 (beta-1,4-galactosyltransferase 7)
- CHPF (chondroitin polymerizing factor)
- CHPF2 (chondroitin polymerizing factor 2)
- CHST1 (carbohydrate sulfotransferase 1)
- CHST11 (carbohydrate sulfotransferase 11)
- CHST12 (carbohydrate sulfotransferase 12)
- CHST13 (carbohydrate sulfotransferase 13)
- CHST14 (carbohydrate sulfotransferase 14)
- CHST15 (carbohydrate sulfotransferase 15)
- CHST2 (carbohydrate sulfotransferase 2)
- CHST3 (carbohydrate sulfotransferase 3)
- CHST4 (carbohydrate sulfotransferase 4)
- CHST6 (carbohydrate sulfotransferase 6)
- CHST7 (carbohydrate sulfotransferase 7)
- CHSY1 (chondroitin sulfate synthase 1)
- CHSY3 (chondroitin sulfate synthase 3)
- CSGALNACT1 (chondroitin sulfate N-acetylgalactosaminyltransferase 1)
- CSGALNACT2 (chondroitin sulfate N-acetylgalactosaminyltransferase 2)
- DSE (dermatan sulfate epimerase)
- EXT1 (exostosin glycosyltransferase 1)
- EXT2 (exostosin glycosyltransferase 2)
- EXTL1 (exostosin like glycosyltransferase 1)
- EXTL2 (exostosin like glycosyltransferase 2)
- EXTL3 (exostosin like glycosyltransferase 3)
- FUT8 (fucosyltransferase 8)
- GLCE (glucuronic acid epimerase)
- HS2ST1 (heparan sulfate 2-O-sulfotransferase 1)
- HS3ST1 (heparan sulfate-glucosamine 3-sulfotransferase 1)
- HS3ST2 (heparan sulfate-glucosamine 3-sulfotransferase 2)
- HS3ST3A1 (heparan sulfate-glucosamine 3-sulfotransferase 3A1)
- HS3ST3B1 (heparan sulfate-glucosamine 3-sulfotransferase 3B1)
- HS3ST5 (heparan sulfate-glucosamine 3-sulfotransferase 5)
- HS6ST1 (heparan sulfate 6-O-sulfotransferase 1)
- HS6ST2 (heparan sulfate 6-O-sulfotransferase 2)
- HS6ST3 (heparan sulfate 6-O-sulfotransferase 3)
- NDST1 (N-deacetylase and N-sulfotransferase 1)
- NDST2 (N-deacetylase and N-sulfotransferase 2)
- NDST3 (N-deacetylase and N-sulfotransferase 3)
- NDST4 (N-deacetylase and N-sulfotransferase 4)
- ST3GAL1 (ST3 beta-galactoside alpha-2,3-sialyltransferase 1)
- ST3GAL2 (ST3 beta-galactoside alpha-2,3-sialyltransferase 2)
- ST3GAL3 (ST3 beta-galactoside alpha-2,3-sialyltransferase 3)
- UST (uronyl 2-sulfotransferase)
- XYLT1 (xylosyltransferase 1)
- XYLT2 (xylosyltransferase 2)
